regulation of glucose metabolic process
Gallus gallus, Gene Ontology annotations

Any process that modulates the rate, frequency or extent of glucose metabolism. Glucose metabolic processes are the chemical reactions and pathways involving glucose, the aldohexose gluco-hexose.

Identifier: GO:0010906
Synonyms: regulation of glucose metabolism
Parent terms: is a regulation of carbohydrate metabolic process; is a regulation of small molecule metabolic process
Regulates: regulates glucose metabolic process
Child terms with annotated genes: regulation of gluconeogenesis (22); positive regulation of glucose metabolic process (21)
Aspect: biological process
Evidence codes: IBA biological aspect of ancestor; IEA electronic annotation

Genes annotated directly (3):
- PDK1 (pyruvate dehydrogenase kinase 1): involved in, IBA; IEA
- PDK3 (pyruvate dehydrogenase kinase 3): involved in, IBA
- PDK4 (pyruvate dehydrogenase kinase 4): involved in, IBA; IEA

Genes annotated directly: involved in, IEA (8):
ACACB, ADIPOQ, FOXK1, FOXK2, GNB3, MLYCD, NCOA2, SIRT1

Further genes annotated to more specific terms (31):
A0A8V0YJ50 ARPP19 CRY1 CTDSPL2 DDB1 DGKQ DYRK2 EP300 FAM132A FBP1 FOXO1 GCG GCK GNMT IGF1 INSR KAT2A LOC101750560 LOC107051846 OGT PCK1 PCK2 PGP PHKA1 PPP1CA
PRKAG1 PRKAG2 PTH SIK1 SLC45A3 TCF7L2
